Organism: Homo sapiens
Source: DisGeNET, all sources
Class: Disease or Syndrome

Score 0.3 or more (4):
- SLC4A1 (solute carrier family 4 member 1 (Diego blood group))
- SLC4A4 (solute carrier family 4 member 4)
- SLC12A3 (solute carrier family 12 member 3)
- FOXI1 (forkhead box I1)

Score 0.1 to 0.3 (23):
ATP6V0A4, CTSB, CYP11B1, ATP6V1B1, CLCNKB, CAD, CPT1A, NDUFB8, NDUFS2, NOTCH2, SURF1, KYNU, SCO2, CLDN16, NDUFAF3, VPS33B, COQ2, RMND1, PDSS2, EPG5, VIPAS39, NUBPL, NADK2

Score below 0.1, mostly text-mined (25):
- CA2 (carbonic anhydrase 2)
- JAG1 (jagged canonical Notch ligand 1)
- CA1 (carbonic anhydrase 1)
- CLCN5 (Cl-/H+ antiporter 5)
- CLCN7 (Cl-/H+ antiporter 7)
- COX10 (cytochrome c oxidase assembly factor heme A:farnesyltransferase COX10)
- EPHA3 (EPH receptor A3)
- ERBB2 (erb-b2 receptor tyrosine kinase 2)
- NR5A1 (nuclear receptor subfamily 5 group A member 1)
- GH1 (growth hormone 1)
- KCNMA1 (potassium calcium-activated channel subfamily M alpha 1)
- NR3C2 (nuclear receptor subfamily 3 group C member 2)
- PDB1
- SLC26A4 (solute carrier family 26 member 4)
- PFKM (phosphofructokinase, muscle)
- PFKP (phosphofructokinase, platelet)
- PHA2A (Pseudohypoaldosteronism type II (gene A))
- FGF23 (fibroblast growth factor 23)
- SLC12A7 (solute carrier family 12 member 7)
- RBFOX2 (RNA binding fox-1 homolog 2)
- ATP6V0A2 (ATPase H+ transporting V0 subunit a2)
- BAMBI (BMP and activin membrane bound inhibitor)
- COX16 (cytochrome c oxidase assembly factor COX16)
- NT5C1A (5'-nucleotidase, cytosolic IA)
- MRGPRF (MAS related GPR family member F)

Disease: Renal tubular acidosis
UMLS: C0001126
